Organism: Homo sapiens
Source: GenCC gene-disease validity submissions

Genes (1):
- VIP (vasoactive intestinal peptide): limited (autosomal dominant, G2P) PMID:23849776

Disease: Asperger syndrome
Identifier: MONDO:0005259
